Organism: Danio rerio
Source: Alliance of Genome Resources curated wild-type expression
Aspect: zebrafish anatomy

Genes expressed here (3):
- drgx (dorsal root ganglia homeobox): (Hatching:Long-pec, RNA in situ) PMID:17045851
- mdga2a (MAM domain containing glycosylphosphatidylinositol anchor 2a): (Larval:Protruding-mouth, immunohistochemistry) PMID:25572423
- xgb (x globin): (Adult, immunohistochemistry) PMID:21949889

Structure: cranial nerve III
Cranial nerve which innervates muscles of the ocular motor system. The oculomotor nerve innervates the inferior oblique, inferior rectus, medial rectus and superior rectus extraocular muscles.
Identifier: ZFA:0000405
Synonyms: CN-III; occulomotor; oculomotor nerve
Parent terms: is a anatomical entity; is a cranial nerve; part of tegmentum
